Organism: Xenopus laevis
Source: Xenbase phenotype annotations

Genes whose perturbation gives this phenotype (2):
- vangl2.L (VANGL planar cell polarity protein 2 L homeolog): morpholino injection PMID:26079437
- vangl2.S (VANGL planar cell polarity protein 2 S homeolog): morpholino injection PMID:26079437

Phenotype: increased thickness of the non-neural ectoderm
An increase in the thickness of the non-neural ectoderm.
Identifier: XPO:0103918
Synonyms: thickened non-neural ectoderm
